B cell, Olfactory neuroepithelium
Homo sapiens, CellMarker 2.0

Cell Ontology: CL:0000236
Papers: Single cell analysis of olfactory neurogenesis and differentiation in adult humans. Nature neuroscience 2020 (PMID 32066986)
Tissue: Olfactory neuroepithelium
Condition: normal

Marker genes (3):
- CD19 (CD19 molecule): experiment (PMID 32066986)
- CD79A (CD79a molecule): experiment (PMID 32066986)
- MS4A1 (membrane spanning 4-domains A1): experiment (PMID 32066986)
